Organism: Homo sapiens
Source: ChEA3, ENCODE ChIP-seq library
Content: genes bound by the factor in one ENCODE ChIP-seq experiment

Putative targets (1845):
AAAS, AAMP, AANAT, AASS, ABCA1, ABCA11P, ABCA17P, ABCB6, ABCB7, ABCC10, ABCD4, ABHD10, ABHD17A, ABHD17B, ABLIM2, ABLIM3, ABT1, ABTB2, ABTB3, ACAA2, ACAD10, ACADVL, ACAT1, ACCS, ACO1,
ACO2, ACOT1, ACOX1, ACOX3, ACRBP, ACSL1, ACSL3, ACSM2B, ADAM17, ADAM22, ADAM32, ADAMTS6, ADAMTSL5, ADCY6, ADD2, ADGRG6, ADM, ADPGK, ADSL, AGAP2-AS1, AGGF1, AGPS, AHCTF1, AHI1, AHR,
AKAP17A, ALDH7A1, ALG13, ALG5, ALG6, ALG9, ALKBH2, ALKBH3, ALKBH5, ALOXE3, AMDHD2, AMN1, ANAPC10, ANAPC2, ANAPC4, ANGEL1, ANK3, ANKFY1, ANKIB1, ANKMY2, ANKRD13C, ANKRD13C-DT, ANKRD20A11P, ANKRD31, ANKRD36,
ANKRD49, ANKRD63, ANO6, ANTKMT, AP4E1, APBB1, APCDD1, API5, APOBEC3F, AQR, AREL1, ARF1, ARF4, ARF6, ARFGAP2, ARFGAP3, ARFGEF2, ARFIP2, ARHGAP29, ARHGAP42, ARIH1, ARL2BP, ARL4A, ARMC1, ARMC5,
ARPC1A, ARRDC3, ARSG, ARV1, ASAH1, ASAH2B, ASB3, ASB8, ASCC2, ASF1A, ASF1B, ASH2L, ASL, ATF4, ATF6, ATG10, ATG16L1, ATG16L2, ATG5, ATL2, ATN1, ATP12A, ATP1B3, ATP5F1D, ATP5ME,
ATP6V0B, ATP6V1G2, ATP8A1, ATPAF2, ATR, ATXN1L, ATXN7L3B, AVL9, AXIN1, B3GAT3, B3GLCT, B4GALNT1, BABAM1, BACE2, BACH2, BAIAP2, BAIAP2L2, BAK1, BAP1, BBS1, BBS7, BCAR3, BCAS4, BCRP2, BDP1,
BEND3, BET1, BIN3, BIRC5, BLOC1S2, BLTP2, BLTP3A, BLVRB, BMS1P4, BNIP1, BOLA3-DT, BPNT1, BRCA2, BRD3OS, BRF2, BRMS1, BSDC1, BTBD1, BTBD10, BTC, C1D, C1QL4, C2CD3, C2CD4A, CA12,
CA5B, CAB39L, CAD, CALB2, CALCRL, CAMK2D, CANT1, CAPNS1, CARS2, CASP3, CASP7, CATSPERD, CBLN2, CBR4, CBX6, CC2D1A, CC2D1B, CCAR2, CCBE1, CCDC117, CCDC137, CCDC138, CCDC14, CCDC163, CCDC51,
CCDC6, CCDC77, CCDC83, CCDC9, CCN1, CCNG1, CCNH, CCNK, CCNYL1, CCT2, CCZ1, CCZ1B, CD2BP2, CD320, CDADC1, CDC37L1, CDC42SE1, CDC7, CDC73, CDCA5, CDIPT, CDK17, CDK2AP2, CDKAL1, CDKN2D,
CEMIP, CEP20, CEP350, CEP43, CEP68, CEP83, CES2, CES3, CETN4P, CFAP221, CFAP46, CFAP52, CFAP58, CGB1, CGGBP1, CHAC2, CHCHD10, CHD1L, CHD2, CHDH, CHEK2, CHMP1B, CHMP5, CHMP6, CHST13,
CHTF8, CIAO2B, CIAPIN1, CIB2, CIDEB, CISD1, CITED4, CLCN3, CLCN7, CLDND1, CLEC16A, CLGN, CLINT1, CLMN, CLPB, CLPP, CLU, CNNM3, CNOT7, CNPPD1, CNTNAP3B, COA8, COASY, COBLL1, COG6,
COG8, COL6A4P1, COL8A2, COMMD2, COMMD4, COMMD6, COMMD8, COMMD9, COPG1, COPS2, COPS6, COPS7B, COQ10A, COQ10B, COQ9, COX16, COX19, CPNE3, CPSF2, CPSF4, CPSF6, CRACR2A, CREB1, CREB3L4, CREBBP,
CREBZF, CREG2, CREM, CRLF3, CRLS1, CRTAC1, CSRNP3, CSRP2, CSTF3, CTDP1, CTNNA2, CTNNB1, CTR9, CTSC, CTSL, CTU2, CUEDC2, CUL2, CWC25, CWF19L1, CWF19L2, CX3CL1, CXXC4, CYB561D1, CYP2U1,
CYRIB, DBT, DCAF10, DCAF16, DCDC1, DCLRE1B, DCTN1, DCTN3, DDA1, DDOST, DDTL, DDX19B, DDX21, DDX46, DDX51, DDX55, DDX6, DECR1, DEF6, DEF8, DENND6B, DERA, DGUOK, DHDDS, DHRS1,
DHRS13, DHRS7, DHX33, DHX38, DIAPH3, DIRAS3, DLST, DNAJC11, DNAJC16, DNAJC24, DNAJC30, DNAL1, DNMT3A, DNTTIP2, DOC2B, DOCK9, DPH1, DPH3, DPH6, DPM3, DPY19L1, DRC2, DRG1, DRG2, DTD1,
DTWD2, DUS1L, DUSP1, DUSP11, DUSP18, DVL2, DYNC2I1, DYNLL1, DYNLRB2, DYNLT1, E2F4, E2F6, E4F1, EAF2, ECHS1, EDC3, EDC4, EDN1, EEF1AKMT2, EEF1D, EEF2KMT, EFHD2, EGLN3, EHD1, EHD2,
EIF2B4, EIF2D, EIF3D, EIF3H, EIF3K, EIF4E2, EIPR1, ELAC1, ELAC2, ELL, ELOVL7, EMC2, EMC3, EMC9, EME2, EMP2, ENTR1, ENTREP3, EP400, EPHA2, EPHA4, EPOR, EPRS1, ERAL1, ERC1,
ERCC4, ERCC5, ERF, ERGIC2, ERI1, ERICH1, ERMP1, ESCO1, ESR1, ETAA1, ETHE1, ETV5, EXD3, EXOC6B, EXOG, EXOSC1, EXOSC10, EXOSC4, EXOSC9, F2R, F5, FAABTP, FADS1, FAHD2B, FAM120AOS,
FAM124A, FAM131C, FAM133B, FAM161B, FAM162A, FAM168B, FAM171A2, FAM171B, FAM234A, FAM3C, FAM43A, FAM53B, FAM66A, FAM66B, FAM66C, FAM66D, FAM66E, FAM86B2, FAM86DP, FAM86EP, FAN1, FANCD2, FANCE, FASN, FASTK,
FAU, FBXL8, FBXL9P, FBXO21, FBXO4, FBXO45, FBXO46, FBXO7, FCF1, FCHO2, FDPS, FGD4, FGF22, FGFR2, FGFR3, FHIP2A, FHIT, FIBP, FIP1L1, FITM2, FLI1, FLOT2, FLRT3, FLVCR1, FLYWCH2,
FNDC1, FNTB, FOS, FOXJ1, FOXK1, FPGT, FPGT-TNNI3K, FRA10AC1, FRMD3, FRMD4B, FRS2, FSIP1, FTCD, FTL, FTO, FTSJ3, FUT4, FYN, FZD1, FZD3, FZD4, G3BP1, G6PC3, GAB1, GABRB1,
GADD45A, GADD45G, GALE, GALK2, GALM, GALNT10, GALNT4, GALT, GAPVD1, GAS2L1, GAS2L3, GBA1, GCAT, GCDH, GCHFR, GCLC, GCLM, GDE1, GDPD1, GEMIN2, GEMIN5, GET4, GFER, GFM2, GFRA2,
GGCT, GGCX, GHDC, GINS3, GJA1, GJC3, GLDC, GLI4, GLIS3, GLOD4, GLRX3, GLYATL1, GNAL, GNB1L, GNPDA1, GNPDA2, GNPTG, GOLGA1, GOLGB1, GOLT1B, GORASP1, GPAA1, GPAM, GPATCH2, GPATCH3,
GPBP1, GPR160, GPR39, GPRC5B, GPS1, GPSM2, GRIK4, GRIN2C, GRN, GRPEL2, GSTA2, GSTCD, GSTM4, GSTP1, GSTT1, GTF2B, GTF2IRD2B, GTSE1, GUCY1B1, GUF1, GUK1, GUSBP1, GUSBP2, GYG1, GYS1,
H1-1, H1-10, H1-10-AS1, H2AX, H3-3A, H3P6, H4C14, H4C15, H4C3, H4C4, HACL1, HARS1, HAUS2, HAUS3, HAUS5, HAUS6, HBS1L, HDDC3, HDHD2, HEATR5A, HEBP2, HECTD3, HELB, HERC2P2, HERC2P9,
HERC3, HES6, HIBCH, HIC2, HIGD1A, HINT1, HLCS, HMBOX1, HMBS, HNRNPUL1, HOXB6, HPD, HPR, HPS4, HRCT1, HS3ST1, HSBP1, HSBP1L1, HSD17B10, HSD17B6, HSF2BP, HSP90AB1, HSPA12A, HSPA14, HSPA2,
HSPA4L, HSPE1, HSPE1-MOB4, HSPH1, HTR1E, HTT-AS, HUS1, HYCC2, HYI, HYKK, IARS1, IDH3B, IER3IP1, IFI27L2, IFI35, IFITM2, IFNA4, IFRD2, IFT122, IFT46, IFT56, IGFBP4, IL36R, IL6R, IMPDH2,
INCA1, INCENP, INO80D, INO80E, INPP5B, INTS12, INTS5, IP6K2, IPO11, IPO8, IQCC, IQCE, IRAK2, IRF1, IRF2BP1, IRF7, ISM1, ISOC1, ITGA6, ITGB1BP1, ITGB4, ITPK1, ITPRID2, IWS1, JADE2,
JAK2, JDP2, JKAMP, JMJD1C, JMJD4, JRK, KANSL3, KAT2A, KAT2B, KAT7, KATNA1, KBTBD6, KCNC1, KCNF1, KCNIP4, KCNJ11, KCNQ1, KCTD10, KCTD12, KDM3B, KDM5A, KHDRBS3, KIAA1191, KIAA1328, KIF16B,
KIF27, KIF3A, KIF9, KIF9-AS1, KITLG, KLF15, KLF4, KLHDC2, KLHDC4, KLHDC9, KLHL18, KLHL21, KMT5C, KPNA1, KRI1, KRR1, KRT17, KRTCAP2, KRTCAP3, KY, KYAT1, LARS2, LCMT2, LETMD1, LGR6,
LIF, LIG4, LIN37, LINC00240, LINC00526, LINC02389, LIPT1, LIX1, LMBR1L, LMF2, LONP1, LPAR1, LRATD1, LRCH4, LRIF1, LRIG3, LRRC1, LRRC20, LRRC40, LRRC46, LRRC47, LRRC56, LRRC57, LRRC59, LRRC8A,
LRRFIP2, LRRIQ3, LRRTM3, LRSAM1, LSG1, LSM7, LTO1, LUC7L, LUZP1, LYAR, LYRM2, LYSMD4, LZTR1, MAD2L1, MAF, MAGOHB, MALL, MAN1A1, MAN2B2, MAN2C1, MAP1S, MAP3K13, MAP3K20, MAP3K4, MAP4K5,
MAPDA, MAPK1IP1L, MAPT, MAST1, MAU2, MBLAC2, MBNL1-AS1, MBTPS2, MCIDAS, MCM3AP-AS1, MCM6, MCPH1, MCUB, MDC1, MDM2, MDP1, MEAF6, MED11, MED12L, MED17, MED20, MED25, MED6, MED7, MED9,
MELTF-AS1, MERTK, MEST, METAP1D, METRNL, METTL1, METTL14, METTL2A, METTL4, METTL9, MFHAS1, MGAT2, MICAL1, MICALL1, MICU2, MIDN, MIEF2, MIEN1, MIGA1, MILIP, MIMS1, MINDY3, MIR100HG, MIR1247, MIR148A,
MIR155HG, MIR22, MIR3188, MIR3928, MIR3939, MIR4515, MIR4738, MIR4785, MIR548AI, MIS18A, MIX23, MKKS, MKRN2, MLF2, MLLT11, MLX, MMAA, MMP10, MNAT1, MND1, MNMIP1, MNS1, MOB1B, MPC1, MPHOSPH6,
MPPED2, MREG, MRM2, MRM3, MROH1, MRPL1, MRPL12, MRPL15, MRPL23, MRPL24, MRPL34, MRPL38, MRPL40, MRPL42, MRPL44, MRPL45, MRPL49, MRPL55, MRPS10, MRPS14, MRPS15, MRPS16, MRPS2, MRPS23, MRPS25,
MRPS31, MRPS34, MRS2, MSRB1, MT1DP, MTCH2, MTFR1, MTHFD1L, MTHFSD, MTMR3, MTMR6, MTMR9, MTRR, MTX3, MUS81, MVB12A, MVB12B, MYBL1, MYCBP, MYH10, MYL6, MYLIP, MYO18A, MYO5B, MZT1,
N4BP2L2, NAA20, NABP2, NAE1, NAPB, NAPG, NAT10, NBEA, NBEAL2, NBN, NCAPD3, NCAPH2, NCEH1, NCKAP1, NCKIPSD, NCOA3, NCOA4, NCOA5, NCOA7, NDC1, NDC80, NDFIP2, NDST2, NDUFA1, NDUFA10,
NDUFA13, NDUFA7, NDUFA8, NDUFA9, NDUFAB1, NDUFAF1, NDUFAF4, NDUFB4, NDUFB6, NDUFS7, NDUFV1, NDUFV3, NEIL2, NEK1, NEK4, NEK5, NFASC, NFKB2, NFKBIA, NFKBIB, NFKBIL1, NFS1, NFX1, NHEJ1, NHP2,
NIFK, NIT1, NIT2, NKIRAS1, NKTR, NLE1, NLRX1, NMNAT1, NMT2, NMUR1, NOAZFP, NOC2L, NOCT, NOL7, NOL9, NOP53, NOP58, NPHP1, NPHP3, NPHP3-ACAD11, NPHP3-AS1, NPHP4, NPLOC4, NPM3, NPPC,
NR2C2AP, NR2F1, NR2F1-AS1, NR4A3, NRBF2, NRF1, NRG2, NRIP2, NSL1, NSMCE1, NSMCE3, NSUN5P2, NSUN6, NT5DC3, NTHL1, NUB1, NUBPL, NUCB1, NUDCD2, NUDT1, NUDT17, NUDT18, NUDT21, NUDT22, NUF2,
NUFIP1, NUFIP2, NUMB, NUP155, NUP205, NUP43, NUP58, NUP62, OAZ1, OBI1, OCIAD2, ODAD3, OGFRL1, OPA3, OR2T12, ORMDL3, OSBPL3, OSBPL6, OSGEPL1, OSGIN2, OST4, OSTC, OTUB2, OTUD6B, P2RY2,
P4HTM, PABIR1, PAK1, PALM3, PAQR4, PARD6A, PARP11, PARP2, PAX2, PBLD, PCCB, PCDH15, PCDHB12, PCDHB13, PCDHB5, PCDHB8, PCDHGA11, PCDHGA2, PCID2, PCMTD2, PCNX1, PDCD4, PDCD6IP, PDF, PDIA4,
PDLIM1, PDSS2, PDZD9, PEG10, PELI2, PET117, PEX10, PEX11G, PEX12, PEX19, PEX3, PEX7, PFAS, PFDN2, PHACTR4, PHAX, PHC3, PHETA1, PHKG1, PHYH, PHYKPL, PIAS2, PIAS3, PIAS4, PIGG,
PIGL, PIGW, PIK3IP1, PIK3R3, PIK3R4, PIM1, PITPNA, PJVK, PKD2L2, PKIB, PKN3, PKP4, PLAG1, PLCXD1, PLEKHA3, PLEKHA4, PLEKHA8P1, PLK3, PLPP6, PLRG1, PLS1, PMPCA, PMS2P3, PNKD, PNMA6A,
POC1B, POC1B-GALNT4, POFUT2, POLDIP2, POLDIP3, POLE3, POLE4, POLR1F, POLR2C, POLR2E, POLR2F, POLR2H, POLR2J, POLR2J3, POLR2J4, POLR3B, POLRMT, POMT1, POMZP3, POP4, POR, PPA2, PPARA, PPAT, PPID,
PPM1G, PPM1K, PPOX, PPP1R14B, PPP1R14C, PPP1R15A, PPP1R21, PPP1R37, PPP1R3D, PPP1R7, PPP1R9A, PPP2R5B, PPP4R3B, PPP5C, PPP6C, PPRC1, PPT1, PRAF2, PRAME, PRCP, PRDM1, PRDX4, PRDX5, PREB, PRECSIT,
PRELID1, PREP, PRICKLE2, PRKAR2A, PRKRIP1, PRMT7, PRPF40A, PRPF40B, PRR16, PRTFDC1, PRXL2B, PSD3, PSENEN, PSIP1, PSMC1, PSMC3IP, PSMD12, PSMD4, PTBP1, PTDSS2, PTGER1, PTK2, PTMA, PTP4A2, PTPDC1,
PTPN13, PTPRK, PUF60, PUS7L, PWP2, PWWP2A, QDPR, QKI, R3HDM4, RAB14, RAB18, RAB24, RAB3A, RAB4B, RAB4B-EGLN2, RAB8A, RABGGTA, RAD1, RAD18, RAD51D, RAD54B, RALGAPA1, RALGPS1, RAMAC, RANBP1,
RANBP6, RAPGEF3, RAPH1, RASGRP1, RBBP6, RBFA, RBL2, RBM18, RBM22, RBM25, RBM42, RBPJL, RCC2, RCE1, RCHY1, RDX, REEP4, REEP5, RELA, RELCH, RELT, RERG, RETREG2, REXO1, REXO2,
RFT1, RFX1, RFX3, RFXANK, RFXAP, RGPD8, RGS7BP, RGS9, RHBDD1, RHBDD2, RHOB, RHOT1, RIDA, RIF1, RIGI, RING1, RINT1, RIT1, RMDN3, RMI1, RNF113A, RNF126, RNF138P1, RNF144A, RNF144B,
RNF146, RNF166, RNF167, RNF185, RNF216, RNF216P1, RNF220, RNF26, RNLS, RNU11, RNU6ATAC, ROMO1, ROPN1B, ROPN1L, RP9P, RPL12, RPL17, RPL22, RPL23AP7, RPL26L1, RPL27, RPL3, RPL32, RPL36A, RPL36A-HNRNPH2,
RPL39L, RPLP0, RPLP2, RPP30, RPRD1A, RPS11, RPS16, RPS19, RPS19BP1, RPS21, RPS29, RPS3, RPS4X, RPS6, RPS6KA5, RPS7, RRBP1, RRP12, RRP1B, RRP8, RSAD1, RSBN1L, RSF1, RSL1D1, RTN3,
RTTN, RUFY4, RUVBL2, RWDD3, RWDD4, S100PBP, SACK1H, SACM1L, SAE1, SAMD5, SAMM50, SAT2, SBDS, SBDSP1, SCAF8, SCAMP1, SCD5, SCN2A, SCN9A, SCNM1, SCO1, SCO2, SCRN2, SDAD1, SDC1,
SDF2L1, SDF4, SDHAF1, SDHAP3, SDHB, SEC13, SEC14L1, SEC24D, SENP6, SERP1, SERPINB9, SERPINI1, SETBP1, SETD4, SEZ6, SF3A2, SF3B5, SFR1, SGCE, SGIP1, SH3BGRL3, SH3GLB1, SH3RF1, SH3RF2, SHISA6,
SHMT2, SIN3B, SINHCAF, SIRT6, SKA1, SKA3, SKP2, SLC12A9, SLC14A2, SLC16A1, SLC16A14, SLC16A9, SLC19A1, SLC19A2, SLC25A16, SLC25A33, SLC25A36, SLC25A38, SLC25A39, SLC25A4, SLC25A51, SLC26A6, SLC27A2, SLC2A8, SLC30A9,
SLC35A1, SLC35B1, SLC35B4, SLC35G1, SLC37A3, SLC38A12, SLC38A4, SLC38A6, SLC39A11, SLC44A3, SLC46A3, SLC4A2, SLC5A9, SLC66A1, SLC6A15, SLC7A11, SLC9A5, SLC9B1, SLK, SLX4, SMARCAD1, SMARCB1, SMG1, SMIM11, SMPDL3B,
SMTNL2, SNAI3-AS1, SNAP29, SNAPC3, SNHG11, SNHG20, SNORA17A, SNORA68, SNRNP27, SNRNP40, SNRPB2, SNRPF, SNU13, SNX14, SNX15, SOCS3, SOCS4, SOCS5, SOD1, SORCS2, SOX13, SP110, SPA17, SPAG16, SPANXD,
SPAST, SPATA17, SPATA6, SPATS2L, SPC25, SPDL1, SPECC1L, SPIN2B, SPINK2, SPP1, SPPL2B, SPPL3, SPR, SPRED2, SPRY4, SPTLC1, SPTY2D1, SREK1IP1, SRF, SRGAP1, SRP14, SRP19, SRP68, SRRD, SRRM3,
SRRT, SRSF11, SSNA1, SSR3, SSU72, SSX2, SSX2B, ST13, STAG1, STAM, STAMBP, STARD3, STAT1, STEAP1, STEAP1B, STK32A, STRADB, STRBP, STX16, STX16-NPEPL1, STX18, STYK1, SUB1, SUCLA2, SUCLG1,
SUGT1P3, SUMF2, SUN2, SUPT16H, SUPT5H, SUPV3L1, SURF4, SURF6, SUZ12P1, SVIP, SYCE2, SYCE3, SYDE2, SYMPK, SYNGR1, SYNGR2, SYNJ2, SYNRG, SYT1, SYTL2, TAB1, TACO1, TAF11, TAF15, TAF5,
TAFA2, TATDN3, TBC1D22A, TBC1D22B, TBC1D7, TBL3, TBX1, TBX6, TCTN1, TDP1, TDRD3, TDRKH, TERF1, TEX22, TEX264, TFDP2, TFPT, TGDS, THAP2, THAP6, THBS1, THOC1, THSD1P1, THUMPD3, THYN1,
TIFA, TIGD7, TIMM10B, TIMM13, TIMM23, TIMP2, TIPRL, TIRAP, TK1, TLR10, TM2D3, TM7SF2, TMBIM1, TMBIM4, TMBIM6, TMC7, TMED1, TMED7, TMED7-TICAM2, TMED8, TMEM101, TMEM11, TMEM126A, TMEM131L, TMEM147,
TMEM14A, TMEM14C, TMEM150A, TMEM164, TMEM165, TMEM170A, TMEM175, TMEM18, TMEM184A, TMEM184C, TMEM205, TMEM213, TMEM219, TMEM222, TMEM223, TMEM242, TMEM255B, TMEM35B, TMEM51, TMEM52, TMEM70, TMEM97, TMOD2, TMTC3, TMX4,
TNFAIP8, TNFSF13, TNS3, TOM1L1, TOM1L2, TOMM20L, TOP1, TOR1AIP1, TOX4, TP53I11, TPCN1, TPD52L1, TPPP3, TPR, TPST1, TRA2A, TRAF4, TRAF6, TRAIP, TRAK2, TRAM1, TRIB1, TRIM3, TRIM52, TRIML1,
TRIP11, TRIT1, TRMT1, TRMT10C, TRMT2A, TRMT44, TRMT5, TRNAU1AP, TROAP, TRPC4AP, TRPT1, TRUB1, TSEN15, TSFM, TSLIG3B, TSPAN4, TSPYL2, TSSK3, TSTD1, TTC13, TTC21A, TTC22, TTC39A, TTC4, TTC5,
TTLL4, TUBA4A, TUBB2A, TUBB4B, TUBBP5, TUBE1, TUBGCP5, TUFM, TUSC2, TUT1, TXNDC9, TXNL1, TXNRD1, TYW3, U2SURP, UACA, UBA3, UBA52, UBA6-DT, UBALD1, UBE2D1, UBE2D2, UBE2J2, UBE2L6, UBE2T,
UBE2Z, UBE4A, UBL3, UBL7, UBR3, UBR7, UCHL5, UFL1, UGGT2, UIMC1, ULK4P3, UNC5C, UPK3A, UPRT, UQCRB, UQCRFS1, UQCRH, UROD, USP36, UTP14A, UTP4, VASP, VAT1, VCF1, VCPKMT,
VMA12, VPS37A, VPS37B, VPS37D, VPS53, VPS8, VSTM4, VWA5A, WARS1, WASHC4, WBP4, WDFY2, WDR18, WDR24, WDR25, WDR37, WDR4, WDR41, WDR45B, WDR5, WDR5B, WDR70, WLS, WNK1, WNT9B,
WRAP73, WRNIP1, XRN2, XTBD1, XXYLT1, XYLB, YBX3, YDJC, YIPF2, YIPF5, YKT6, YME1L1, YTHDC1, ZBTB17, ZBTB33, ZBTB42, ZBTB49, ZC3H10, ZC3H11A, ZC3H13, ZC3H15, ZC3H7A, ZC3H7B, ZC4H2, ZCCHC9,
ZDHHC16, ZDHHC6, ZDHHC9, ZFP3, ZFP41, ZFP82, ZFPL1, ZFYVE28, ZKSCAN4, ZKSCAN7, ZMAT2, ZMIZ1, ZMPSTE24, ZNF135, ZNF143, ZNF148, ZNF174, ZNF180, ZNF184, ZNF197, ZNF219, ZNF23, ZNF26, ZNF266, ZNF268,
ZNF273, ZNF282, ZNF286A, ZNF30, ZNF324, ZNF326, ZNF329, ZNF333, ZNF33A, ZNF341, ZNF398, ZNF408, ZNF419, ZNF425, ZNF431, ZNF440, ZNF461, ZNF468, ZNF483, ZNF491, ZNF502, ZNF503, ZNF510, ZNF526, ZNF527,
ZNF542P, ZNF548, ZNF549, ZNF551, ZNF568, ZNF589, ZNF599, ZNF600, ZNF607, ZNF613, ZNF615, ZNF665, ZNF674, ZNF691, ZNF697, ZNF703, ZNF74, ZNF746, ZNF75A, ZNF767P, ZNF770, ZNF781, ZNF783, ZNF785, ZNF786,
ZNF789, ZNF805, ZNF814, ZNF821, ZNF826P, ZNF83, ZNF835, ZNF839, ZNF862, ZNF878, ZNRD2, ZNRF2, ZPBP, ZRANB2, ZSCAN12, ZSCAN25, ZSWIM5, ZW10, ZXDC, ZYG11B

Experiment (factor, cell type, genome): CTCF KIDNEY HG19
